PMC7426400-Data Sheet 1.docx-5-ATF3 ATF3
Homo sapiens, Enrichr library Rummagene transcription factors

Study: PMC7426400
Set type: gene sets mined from supplementary tables of open-access papers
Resource: https://rummagene.com/

Genes (10):
- FOSL2 (FOS like 2, AP-1 transcription factor subunit)
- SREBF2 (sterol regulatory element binding transcription factor 2)
- NR3C1 (nuclear receptor subfamily 3 group C member 1)
- GATA3 (GATA binding protein 3)
- ELF1 (E74 like ETS transcription factor 1)
- CREB1 (cAMP responsive element binding protein 1)
- YY1 (YY1 transcription factor)
- TBP (TATA-box binding protein)
- JUN (Jun proto-oncogene, AP-1 transcription factor subunit)
- RXRA (retinoid X receptor alpha)
